# FPL-14995

Organism: Homo sapiens
Source: Probes & Drugs

Targets (5):
- CHRM3 (cholinergic receptor muscarinic 3): biochemical pActivity 6.87
- CHRM2 (cholinergic receptor muscarinic 2): biochemical pActivity 5.28
- CHRM5 (cholinergic receptor muscarinic 5): biochemical pActivity 6.87
- CHRM1 (cholinergic receptor muscarinic 1): biochemical pActivity 6.87
- CHRM4 (cholinergic receptor muscarinic 4): biochemical pActivity 6.87
